Organism: Arabidopsis thaliana
Source: Gene Ontology annotations
Aspect: biological process
Evidence codes: IEA electronic annotation

Genes annotated directly (1):
- HSK (homoserine kinase): involved in, IEA

Further genes annotated to more specific terms (11):
- AK-HSDH I (aspartate kinase-homoserine dehydrogenase i)
- AK-HSDH II (aspartate kinase-homoserine dehydrogenase ii)
- AK-LYS1 (aspartate kinase 1)
- AK3 (aspartate kinase 3)
- AT1G14810 (semialdehyde dehydrogenase family protein)
- AT1G72810 (Pyridoxal-5'-phosphate-dependent enzyme family protein)
- AT5G21060 (Glyceraldehyde-3-phosphate dehydrogenase-like family protein)
- CARAB-AK-LYS (Aspartate kinase family protein)
- MTO2 (Pyridoxal-5'-phosphate-dependent enzyme family protein)
- THA1 (threonine aldolase 1)
- THA2 (threonine aldolase 2)

GO term: L-threonine metabolic process
The chemical reactions and pathways involving threonine (2-amino-3-hydroxybutyric acid), a polar, uncharged, essential amino acid found in peptide linkage in proteins.
Identifier: GO:0006566
Synonyms: threonine metabolism
Parent terms: is a proteinogenic amino acid metabolic process
Child terms with annotated genes: L-threonine catabolic process (2); L-threonine biosynthetic process (10)
